GO term: histone H3K36me3 reader activity
Species: Drosophila melanogaster
Database: Gene Ontology annotations
Description: A histone reader that recognizes a histone H3 trimethylated at lysine 36.
Identifier: GO:0140003
Parent terms: is a histone H3 reader activity
Aspect: molecular function
Evidence codes: IBA biological aspect of ancestor; IDA direct assay; IMP mutant phenotype; ISS sequence or structural similarity

Genes annotated directly (5):
- Pcl (Polycomblike): enables, IDA PMID:23104054; IDA PMID:23142980
- CG8569 (uncharacterized protein): enables, ISS; IBA
- Sgf29 (SAGA-associated factor 29kDa): enables, ISS
- msl-3 (male-specific lethal 3): enables, IDA PMID:17936709
- Jasper (JIL-1 anchoring and stabilizing protein): enables, IMP PMID:40089621
